iPS-20b Cells
Homo sapiens, Harmonizome dataset Roadmap Epigenomics Cell and Tissue DNA Methylation Profiles

Set type: cell type or tissue
Association: gene-cell type or tissue associations by differential methylation of gene across cell types and tissues
Measurement: DNA methylation by bisulfite sequencing, MeDIP-seq, or MRE-seq

High dna methylation (901):
ZNF66, LINC00921, TMEM151A, ZNF20, SPIRE2, DACT2, ZNF524, NHLH2, RTEL1-TNFRSF6B, FAM218A, TSGA10IP, NUDT16, KRT27, SH3BP5L, SYT11, RHPN1, NOL6, DDX39B, ATP6V1G2-DDX39B, PLPPR3, ZNF516, ZNF572, RTEL1, FKTN, AGPAT1,
CMTM1, ABCC13, LINC00662, PRR15, CHTF18, FAM50B, NECTIN4, SCGB1B2P, TOPAZ1, KRT3, ZNF283, DDX51, TSPYL5, RPL3L, ADGB, WDR4, CBR4, TRIM15, PDCD1, BMS1P4, AGAP5, ADAMTS7, ACTN3, SLCO6A1, RNF130,
GRM5-AS1, CTHRC1, HAS3, VILL, ZNF667, STOM, PNMA2, ZSCAN1, ZNF667-AS1, MAP2K3, NPAS3, DACT1, LINC00379, PTCHD3P1, PLEKHH2, KIF1C, ADARB2, POLRMT, ZNF57, NEU4, TARP, TRGC2, LOC100507651, KRT18P55, ZNF880,
CCDC144CP, SPANXC, KLHDC7B, MIR4321, RAET1L, NDUFS6, CNNM4, ZNF737, QRICH1, FTH1P3, H2AB3, HAO2, DENND2D, NPY, HLA-H, ZNF274, HTRA4, PACRG, MYF6, OCSTAMP, SNRNP27, LCN10, ZNF875, PPM1G, VPS51,
ZNF790-AS1, BOLA1, NANOS2, LINC01558, SPATC1L, LVRN, PCDHB6, FKBP11, ITGB2, NFE2, PIN1P1, LRRC7, MRPS27, TJP2, GSEC, HLA-G, SPHKAP, PCIF1, MAP1S, BOC, FAM153CP, HNRNPM, WARS1, POLR3K, GARIN5A,
U2AF2, MIDN, LDLRAD4, KLF6, ART1, PALLD, PF4, SAXO1, CCDC181, MRPL55, TP53TG1, CROT, KCNQ3, OCIAD2, ANKRD33B, SRPRB, SCNN1G, VAMP5, RBMXL2, KNDC1, KLHL12, PRTG, CLPTM1L, PCDHB18P, ZNF833P,
ZNF354C, FAM120A2P, SNX20, TAFA5, BNC2, SBK2, SNTG1, SLC35D3, CFAP300, S100A6, LCNL1, DSCR9, AJM1, LOC653160, SMAD5, SACK1H, TUBAL3, PHF21B, SUN1, SACS-AS1, ZNF619, ZNF683, VWA1, SACK1E, TNPO2,
ZNF275, A1BG-AS1, ZNF506, PARD6G-AS1, SESN2, RNF43, WDR93, BICC1, PSMA8, ATAD3C, PCP2, LOC100132831, CHRNE, MMP21, RB1, CXCL5, FAT3, ZFP82, HLA-DQB2, MTG1, MON1B, C1orf146, PRICKLE2-AS1, UNC5C, LOC440910,
POR, TSTD1, SNX8, TZMP1, SLC8A2, NDUFB6, AP2B1, ENPEP, NAA11, SLC22A13, CDX4, CDKN2D, SLC45A4, AKAP12, REC8, HLA-J, CHL1, JMJD7-PLA2G4B, TMED1, ZNF500, IRGQ, GJB3, FOXK2, MT1HL1, LINC00479,
ABCC10, VASP, NUDT16L2P, MYH15, LOC339874, ZSWIM9, DAZL, INSL3, LYPLA2, LRFN3, CCDC169, FAM170B, RAB4B, SCN8A, ZNF571-AS1, LAMA5, MIR4745, CDH24, GASK1A, BCKDHA, ELOA3P, PCDHB5, ITIH1, LY75-CD302, LY75,
GJD4, LINC00485, SLC5A1, LOC100132077, SPACA4, APCDD1, CTBP1, FKRP, SYT3, ZPBP2, EPPK1, GCSAML, LINC00668, HSD11B2, TPCN2, PGAP6, GPR146, OSBPL3, OVOL1, GFOD2, PTBP1, KHDC1, FZD9, AKR1E2, LINC00200,
MPP3, FAM228A, IST1, ADAM3A, TFF2, CSMD3, MYORG, IRX6, ZNF778, SERPINB13, SBK1, KIF7, ELMO2, B3GALNT1, JOSD2, DRC4, ZNF540, ZSCAN18, DDC, OR9Q1, DPH6, RGPD3, ZBTB7B, AFDN, CYP4F24P,
FBXW10B, UNC93A, PCSK2, PM20D1, TSC2, GTF2IRD2, CHD7, LOC644189, IL2RA, ZNF517, MYCNOS, NALCN-AS1, LOC100129520, TRIM16L, KLHL17, HIGD1A, SNX29P2, PELI3, LMNB2, NAT10, DDR1, LZTS1, DEDD2, ADGRD1, POU2AF1,
LBP, PPP1R10, MYBPC2, MMP11, LOC644554, EID3, PCDHB3, CR1L, ALPG, CLPSL1, CYP4F22, TRIO, ST3GAL1, PPFIA2, HOXD10, PTGIS, NSMCE1, CDCA7, PCDHGB8P, TXNRD1, EXOSC5, SPEF1, CACNA1B, TNXB, FAM170B-AS1,
ZNF568, SLC2A4, B4GALNT4, CRAMP1, ZNF696, SLC9B1, CTU1, LEP, PCSK4, TMPO, FCGBP, UTS2R, C17orf107, TNFRSF14, SLC22A16, WDR86, POLR2E, MGLL, ZNF732, C1QTNF4, PALD1, TACSTD2, RSPO4, C5orf63, MGRN1,
PPP1R2B, LSM4, PLAAT5, PDLIM4, LENG8, ARMC9, RBM27, PRSS50, H2AJ, ANXA2R, HSF5, AGPAT2, LRRC14B, OPHN1, UHRF1, TINAGL1, TBX15, PRSS21, NDUFS7, TMEM198, RHPN2, SLC2A8, EEFSEC, DNAAF5, ABHD2,
SLC22A12, FARS2, LDHAL6A, NOD2, VPS18, RAPGEF1, MIR1-1HG, PICSAR, PLEC, DCHS1, RBM46, SNRNP40, P2RX5, CYP2E1, GRK6, FAM182A, PIGU, FGD5, IAH1, SYCE1, MPO, MMP17, BRD1, PLSCR2, HGC6.3,
MYH16, BTD, ISLR2, LMBR1, MARCHF2, MARCHF1, AKAP8, CCDC27, ITGAL, GRAMD1A, LOC440311, SLC30A9, WIZ, WNK2, PRSS27, REEP4, CARMN, MYO7A, LRP1, ADGRL1, PRR23C, C5orf47, ADRA2B, KLK13, C17orf100,
SDHAF2, IQCK, DES, LOC642846, RTN4R, VAT1L, GGCT, KCNG2, GALK1, SMIM17, TECTA, SCAP, LOC100128398, TBPL2, EHMT1, NAPSB, PTPRS, RYR1, MIR4533, GAL3ST4, LAT2, RNH1, PEDS1-UBE2V1, CCL28, SLC7A14,
GRN, SLC25A24, TPO, CDC42EP4, JMJD7, PRSS41, ZNF672, SMIM21, RBM33, C2orf81, TELO2, SPC24, ZNF648, MRGPRG, CLDN2, TEKTIP1, TIMM44, MFN2, PHGDH, SLC46A2, UMOD, C1orf159, SLC20A2, NELFB, OCA2,
HSPA2, FMO9P, MBD2, GUSBP4, PTCHD3, PCYT2, ZAP70, ZNF135, EEF1D, ASXL2, HLA-DOA, NR1H2, CCNL1, YY1AP1, LTB4R2, CCER1, OR2C3, CFAP73, ZFP3, AGBL1, ST6GALNAC1, CTBP2, DAP3, KLK7, NR6A1,
GARNL3, WDR27, ACTA1, INPP5D, DAPK1, SYT16, ALKBH6, GET1, MLF2, PPP4R3C, SWINGN, ATAD3A, MYBBP1A, SOHLH1, TRIM31, ZNF319, PPP1R3B, MAP10, HAL, NUP210, TPTE2, EVPL, KRT5, MTCH1, PAPLN,
IGFBP5, CTSF, FRS3, LARP4B, PCDHB2, LTB4R, ZNF829, FBRS, PLD1, FUBP3, SBF1P1, SLC6A1, TERB1, IZUMO2, MRPL12, LONP1, NEBL, PAH, HTR1A, KBTBD12, GASK1B, CCDC86, GRIN3B, DVL3, DPY19L2P2,
NARS2, SPACA1, SMARCD2, WNT7B, CDH5, LOC100128682, LOC399815, USH1G, IGFBP2, UTY, IFT140, RMDN3, ZNF678, A1BG, ADAM32, APOE, SIM1, MORC4, ZNF22-AS1, PTGER1, GIT1, ATG14, IRF8, NEURL3, EIF4EBP3,
AFAP1-AS1, ADORA3, TRPM8, ZNF510, CDHR2, TM9SF2, SPNS1, MMRN2, ANKFY1, UPF1, TAF7L, PSMD9, ZNF788P, TMEM80, ZFAND3, SEC61G, OTOP2, ZNF433, CCDC137, P2RX5-TAX1BP3, ERBB3, METTL15, HLA-DMA, FAM27E3, ITGBL1,
CSPP1, KIN, POM121L12, LOC400548, PAQR6, DDX31, MIR548H4, ZNF726, LRCH4, ZNF646, HMGA1P7, GJC2, ARFGAP1, CNEP1R1, USP19, ZNF491, B3GAT1-DT, MOS, PSMD14, NCAPH2, CNKSR1, ANTXR2, CDH20, PHF2, PCDHB13,
ZNF331, NSD1, ACAT2, AKT2, LOC284798, SPRED3, GABRG3, PCDHA1, TRAF7, SLC22A2, HSPB6, CALML6, CCDC17, CLK2P1, ARCN1, TSSK6, GAS2L1, PRRT1, WWC1, DMRTC1, LOC100130872, ZNF843, LGR6, RIMBP2, ESPNL,
SNTB1, MRPS31P5, CDK2AP1, DZIP1, RAD51B, CMTM2, ANKHD1-EIF4EBP3, PSRC1, LINC00654, ZNF37A, PIWIL2, ASIP, CIDEB, LRCH3, STRA8, CCN6, GFPT2, SDHAP1, ZNF473CR, PRUNE1, NACC1, ELANE, FPGT-TNNI3K, RASGRF2, EPHX2,
LILRA4, SLC25A31, TNFRSF4, TRPC3, SH3RF3, FARP2, R3HDM2, ZBED3-AS1, FAM222A, ARMC2, CYP1A2, SIDT2, FBXL7, ALOX12P2, TSSK1B, EHHADH, GLB1L, KATNB1, ATCAY, COL18A1-AS1, MEAK7, IRX2, AMH, ALDH8A1, ANKRD26P1,
ADAMTS5, PTGES, SEC61A2, GPR55, RAD51C, QPRT, HSPA7, GPATCH1, CDC42BPG, GJA3, TNNI3K, GPR31, DKFZP434J0226, N4BP2, CBS, CEP192, HLF, PLA2G4B, LOC646743, CEACAM16, ZC3H12B, MTCL3, TBL2, CHMP1A, SP2,
HACL2, GPR25, CILP2, CNP, SRRM5, GP5, LTA, DIPK1B, PCGF6, CHERP, PFN3, TBC1D22A, KLHDC10, ASB18, CLEC11A, GAL3ST2, LOC100128993, CEP76, ARL4D, ZNF32-AS3, PEG3, ZNF668, PRR12, GPR20, TFDP1,
ZNF695, LOC441666, EEF1AKMT3, KCNQ2, SBSN, ELP4, HUS1B, SEPTIN14, LOC149950, DCBLD1, NISCH, FITM1, OBP2A, LRP5, CNN1, ZNF395, ZIM2, PCDHA4, HS3ST4, MAD1L1, ST20-AS1, GCSAML-AS1, LRWD1, SCN4A, ZNF497,
CTRB1, SLC7A4, TWIST2, SRRT, LOC100129620, CHST3, TSKU, PDPK1, BRPF1, LDLRAP1, PRKCQ, CCDC166, ZNF69, EP400P1, GPAT2, PCDHGA1, CBL, ZNF662, CYP27A1, PECAM1, NADSYN1, PCDHA2, CD8B, CUL4A, KLHL34,
LRRC55, PTDSS2, CAT, PCDHGA3, TSHZ1, KCNC1, PFKL, YDJC, HILPDA, PCDHGA2, LOC90834, PCDHGA4, ZNF428, CORO1C, MMP28, SALL3, TBC1D2B, MYLK4, ASB6, SNORD88A, PCDHB14, ZNF563, CASP16P, SNX6, BSG,
ZNF718, COX6A2, CDHR3, PDE1A, POP4, WDR45B, GOLGA6A, LOC407835, PRRC2A, BRSK1, PCDHGB1, FOXRED1, AP3D1, S100B, PPRC1, XAB2, MIR596, KIF13A, WLS, ANKRD9, PCDHA3, AP2A2, NPR2, PSORS1C1, ANKRD19P,
EXOC4, ZNF837, PCDHGB2, LRRC30, BLCAP, TEX29, PCDHGA5, RHO, TSNARE1, MPC1L, NCK2, BHMT2, LINC00620, KLK14, EOLA1-DT, CRISP2, LINC01550, ZFP28, DPPA5, IRAK1BP1, MEF2D, ZNF763, TUSC1, CERS3, USP48,
MARK1

Low dna methylation (777):
MB21D2, LRRC46, MRPL10, RAD18, KIF11, ZNF773, CDPF1, METAP1D, MTFR2, ABAT, C4orf36, TJP1, DCC, RP9, EEF2K, ZMYM5, PDZRN3, TFAP2A, PBDC1, FRZB, ZNF827, LAS1L, RUNDC3A, WNT2, PXDC1,
BIRC6, SETD7, RPL36A, TAGLN2, CLDN17, POU3F4, ATRAID, SLC35A5, ZFHX4-AS1, MEIS2, TATDN3, PCSK1, LRRC9, NDUFA10, ZDHHC15, DAXX, RFPL2, MYO1D, XRCC2, KIAA1143, KIF15, TCERG1, CPN2, RBMX, FOXB2,
DIS3, NTN1, CEP120, SDHA, PDE8A, SON, ZER1, TOX, ZSCAN32, CHAF1B, VCF2, CSTF2, WWP1, FAM156A, TFE3, PHIP, HMGCLL1, ABHD6, CCND3, PRAM1, EPOP, ADISSP, SLC9A3, NLRP2, LOC440461,
CUX1, EIF5, PPIL4, RTL8B, XPO5, NCS1, MICU1, PIM3, ACSS3, ADORA1, ARG2, DLEU7, NT5E, NCKAP5, ZNF674, ZNF674-AS1, METTL23, MATN1, MARVELD1, CRISPLD2, MLYCD, PTCH2, MIR4466, RTL8A, GPR50,
SYCP3, NHSL1-AS1, CEMIP2, STARD9, REPS1, INO80E, DLEU7-AS1, CLNK, ERVK13-1, GRM7, ZBTB43, AAGAB, SFXN5, PCID2, NKAPP1, ZSCAN25, NEK5, CR2, POLR1B, IL1RAP, KLHL7, SGPP2, SLC44A1, MEFV, CHAMP1,
NR3C1, PEX2, DLEU1, AP2A1, MORC2, RPS16, CASP6, GNB5, ARHGEF9, SEMA5A, ECSIT, PHF6, ZNF425, IRX2-DT, DIO1, TEX101, TRDMT1, GJD3, TDRD7, DMRT2, MINK1, MRPS25, ZNF138, ACTL10, ANKRD20A8P,
RGMB, SEPT5-GP1BB, PCK2, TAF6, PCSK1N, ZNF512B, REV1, EPN3, PAX8, EPX, HERC2P3, NUAK1, FAM167A-AS1, ETV5, RORB, FAM156B, PSTK, TYMS, PTPN5, NUDT11, BTG3, LMO7, SLC12A3, ZNF302, CAPN11,
GOLGA4, PRKD1, PRKG1, DDX55, CSNK1G3, LDOC1, NSDHL, SFTA3, LOC728554, PIKFYVE, USPL1, WWC2, CHCHD7, TDRP, SLC66A3, STX7, CCDC7, NOD1, RSF1, PCDH12, TFAP2D, BCL7C, MIR762, LMTK2, TOR1B,
MIR548G, PRRC2C, MRPL44, C20orf144, KLHL27, ABCB7, PGRMC1, NDUFS1, LINC00612, SLC44A4, LRP11, NPC1, F2, WIPF3, HLCS, C16orf54, MCF2L2, REXO4, NAP1L3, MSRB3, MBTD1, RNMT, DGCR2, MST1P2, SSUH2,
CERKL, HUNK, PRDM13, SYT2, BMP3, NDUFB4, ITM2A, ZNF142, NEFM, OCEL1, SMYD2, MAU2, KCNS2, TMLHE, UROS, PDE6A, FBXL3, USP11, AOX1, ESPNP, TM4SF4, ZIC4, APPL1, THNSL2, KCTD12,
SNAP25, FUT1, TMEM150B, ALKBH8, HSPA1A, SLC26A6, MGC20647, PLPP5, HSPA1B, IHO1, ZNF503-AS2, FEZF1-AS1, HSPA1L, CRABP2, CDKN2B-AS1, ZC3HAV1L, LNX1, ZNF596, ACSS1, MAP6D1, SETD3, PARP10, PABPC1L, BFAR, TMEM178A,
PILRB, MGC72080, CA8, BTBD9, RHEB, NDUFA1, POU3F2, FOS, CCDC6, DAGLA, USP8, ZNF677, VGF, PMM2, ZNF815P, ALMS1, ABTB2, TCP1, ATP7A, ELF4, ARSH, CCDC22, NHLRC4, MAL, UXT,
DYNLRB1, FAM238C, GGA3, CLCN5, DOCK8, VAPA, NKX6-1, TRIM33, BTNL9, CHST15, MEG8, FADS6, ATXN7, ACCSL, DSG2, PHOX2B, ZHX1, LAIR2, CHP1, B4GALT5, PMF1, KCNH4, RPS6KA6, OVOS2P, ISL2,
AHCYL2, DDHD2, KDM4C, ZMIZ1-AS1, ARAF, CEP55, TCF7L1, B3GNT5, HELT, IQCF1, HSD3B7, RABL6, TMEM231, RGS9, SH3GLB2, SHISA2, NXF3, WEE1, SHFL, ADGRA2, LOC643923, MYO1H, B3GAT3, HSD11B1L, SLC2A4RG,
DACH1, LINC00917, CCDC112, WDR44, KLF8, NAGPA, SEMA6A, NKX2-8, MIR181C, MIR181D, PRKX, SLITRK2, MINDY2, MAFG-AS1, TBC1D14, ATP11B, LRRN1, TLCD3A, CTDSPL2, ARL4C, PTPN14, PIP4P1, GEMIN8, PLAGL2, CD99L2,
LINC02381, EPHB1, ZDHHC2, IDH3B, PANX1, ANKDD1B, CDKN2B, NDUFV3, SFT2D3, ESYT1, ARHGAP6, RAB22A, DGKB, MICAL1, ANHX, PIK3C2G, TAB3, IGHE, WDR59, ZFR, GPC4, SNX13, BRWD1, DUSP7, DUSP9,
ROMO1, ZSCAN16, SIGLEC15, CLCN4, DST, GPRASP2, MPV17L2, POPDC1, GSPT2, FAM227B, RARG, FLJ33534, NOBOX, ERCC6L, NMU, PACS2, MIR3615, TKTL1, CDC42, ME1, DDX25, SLC25A1, STEAP2, CHIC2, SLC9C1,
CCDC13-AS1, NME3, CDK6, TMED9, DLL4, SEPTIN4, NPAS2, SLX4IP, FOXS1, ORC5, CANX, CRYBG2, MEIOB, FBXO27, BMAL2, PTCHD4, OLIG3, CNST, CHST7, CES3, CD36, LOC646719, TCF21, NSUN5P1, EIF4ENIF1,
MYBL1, PRC1, OTOS, EIF5A, IGF2BP1, CD70, P2RX1, TPBG, MIR4530, PIEZO1, CLEC12A, MGAT4C, SLC49A4, SLC22A11, LOC100506082, GPHRA, HTATSF1, IGFN1, HMX3, SDCBP, FBXO2, EIF1AX, ADAMTSL2, CTTNBP2, PAFAH2,
HNRNPU, EPCAM, RP2, GPR158-AS1, PLIN1, ST8SIA6, ST8SIA6-AS1, MTAP, TCL1B, RAB9B, HAND1, CA5BP1, SRSF10, INSM1, TRAPPC2, PISD, LINC00693, ENTPD4, PRC1-AS1, PHACTR1, KLHL14, PLD2, CPLANE1, MED1, MEI1,
NOTUM, C3P1, IFTAP, ENPP7, RPL21, SPATA19, PYGO2, DSP, STRA6, CEP170B, LINC00665, GYG1, LOC100506639, TRNT1, ARHGAP19-SLIT1, ENOX2, AP1S3, TSHR, TRPM3, HTR5A, PIGR, CLDN1, PTBP3, GAS1, POFUT1,
NFIB, ERMAP, RNF113A, PRODH, C6orf141, RTL5, ZBED3, NCBP3, NGF, SLC25A53, PLEKHG6, BMP7, CDCA7L, NAP1L2, BCL2L15, GNAI3, AP4B1-AS1, SMIM10L2B, PABPC5, CCDC159, PLOD2, LOC643406, IRS4, PENK, ZNF211,
UTF1, HAND2, KEAP1, SKAP2, HNF1B, TTC9, SOWAHD, FAIM2, RCAN3, MAGT1, MESTIT1, PITX1, DMAP1, CCDC13, POM121L1P, ABHD4, GKAP1, HNF1A, ATP2B1-AS1, FBXO45, SLC25A5-AS1, SALL2, HECTD4, PRRX1, MTRES1,
MIR3663, POU3F1, GNA14, LINC00929, AFF1, FBXO31, MED24, ZDBF2, NLRP8, STPG4, TSPAN5, HSD17B4, HOXD11, SKOR2, MAGEA11, SLC25A38, TAC1, LORICRIN, DRG1, GPRASP3, MAP2K4, SP4, SOX3, SLC22A8, LINC00629,
PMF1-BGLAP, INHBB, SYN2, FAM131C, SMIM13, ROGDI, DENND10P1, RAB36, LILRB1, IGHG1, DOK2, KCNB1, COBLL1, ARHGEF25, SLIRP-OT1, CPVL, SP9, SEMA7A, VTI1A, GALNT12, PDGFRA, ULBP2, HIP1, DHRS3, ADGRG6,
SP5, ARID5B, CCDC34, STARD8, ZMAT1, FAR1, NDRG3, TYW3, ASIC1, TGFB1, MPPED2, SLF2, ZC3H13, SEPTIN3, HBG2, CAPN2, C12orf42, BCOR, MIR3176, MAP3K14-AS1, LOC646626, RNF39, BCL10, TMEM200B, LTBP3,
FAM43B, KLF13, DND1, RAB6D, PROM1, LRIG1, SLC7A3, HOXC5, ZNF574, PLEKHM1P1, SGPP1, GPIHBP1, HFM1, NPY5R, ISL1, ADGRV1, SNHG1, FBXW8, ZFYVE16, AKAIN1, TNFAIP3, RBPMS, FRAS1, CCN4, DCTD,
TFPT, SLC39A1, ZNRF2, NMT1, SLC16A7, SHISA3, H3C14, VBP1, KCTD15, DBI, C2orf76, GCM2, SMC1A, GALNT18, THAP10, MBP, GPR139, PFAS, SNX30, ZDHHC18, PRTFDC1, PPP1R12C, PROSER1, IRX3, FERRY3,
HHIP, RTL10, STAG2, GNAS-AS1, BACH1, UNQ6494, JAKMIP2-AS1, CLDND1, HARS2, NIN, OXCT1, CASP9, VDAC2, NRAV, FAM43A, FAM110C, CRAT, DYNLL1, RGN, GUSB, HLX, ARHGAP25, MAGED1, MX2, CACTIN-AS1,
GRM3, ELP6, CCDC110, RGS7, BRD4, RELA, DTX4, ZXDC, PLEKHG4, PIERCE1, AP1G1, SUPT20HL2, THRAP3, GNG7, PPP1R9B, SSR3, CBLC, POLL, MAOA, CFD, FAM120C, TUBA3E, KCNMB2, ANO5, JAZF1,
GDI2, B4GALT1, TBXAS1, CCDC61, PIK3CA, ADIPOR1, RRAGB, IGSF3, RBM3, SUN5, TSR2, TRPC5, DHX57, KCP, GGTLC1, GABARAPL1, LOC340357, TSSK3, LINC00681, MIR663A, CLTC, FOXL2, EFCAB13, TMPRSS7, UTP4,
TAS1R2, EPB41L4B
